# GO0005680 anaphase promoting complex

Organism: Homo sapiens
Source: miEAA, miRWalk GO mature

microRNAs (43):
hsa-miR-26b-3p, hsa-miR-188-5p, hsa-miR-215-5p, hsa-miR-16-5p, hsa-miR-30a-5p, hsa-miR-941, hsa-miR-92a-3p, hsa-miR-615-3p, hsa-miR-106b-5p, hsa-miR-196a-5p, hsa-miR-1229-3p, hsa-miR-15a-5p, hsa-miR-24-3p, hsa-miR-187-3p, hsa-miR-766-3p, hsa-miR-20a-5p, hsa-miR-335-5p, hsa-miR-324-5p, hsa-miR-149-5p, hsa-miR-484, hsa-miR-98-5p, hsa-let-7b-5p, hsa-miR-140-3p, hsa-miR-18a-5p, hsa-miR-1227-3p,
hsa-miR-22-3p, hsa-miR-124-3p, hsa-miR-744-5p, hsa-miR-155-5p, hsa-miR-26b-5p, hsa-miR-93-5p, hsa-miR-340-5p, hsa-miR-671-5p, hsa-miR-93-3p, hsa-miR-125b-5p, hsa-miR-17-5p, hsa-miR-193b-3p, hsa-miR-32-5p, hsa-miR-192-5p, hsa-miR-23b-3p, hsa-miR-100-5p, hsa-miR-34a-5p, hsa-miR-29c-3p
